# overnutrition

Organism: Homo sapiens
Source: Alliance of Genome Resources disease annotations
Further genes annotated only to more specific terms: 531
Evidence codes: IEA electronic annotation

A nutrition disease that is characterized by an excess of a nutritional element, such as a vitamin, mineral, carbohydrate, protein, fat, or general energy content.

Associated genes (1):
- NOS3 (nitric oxide synthase 3): marker via orthology, IEA based on Nos3 (Rno)

Identifier: DOID:654
Synonyms: hypernutrition
Parent terms: is a nutrition disease
Child terms with annotated genes: obesity (532)
